Gene list: m3r
Species: Homo sapiens
Database: Harmonizome dataset GeneRIF Biological Term Annotations
Set type: biological term
Association: gene-biological term associations from literature-supported statements describing functions of genes
Measurement: association by literature curation

Genes (10):
CFTR, CHRM1, CHRM2, CHRM3, CHRNA7, EGFR, HRH1, RGS7, TLR3, TNF
